Organism: Homo sapiens
Source: Alliance of Genome Resources disease annotations
Evidence codes: IEA electronic annotation

Associated genes (24):
- MIF (macrophage migration inhibitory factor): marker via orthology, IEA based on Mif (Rno)
- PARG (poly(ADP-ribose) glycohydrolase): marker via orthology, IEA based on Parg (Rno)
- CX3CL1 (C-X3-C motif chemokine ligand 1): marker via orthology, IEA based on Cx3cl1 (Rno)
- ATF6 (activating transcription factor 6): marker via orthology, IEA based on Atf6 (Rno)
- DDIT3 (DNA damage inducible transcript 3): marker via orthology, IEA based on Ddit3 (Rno)
- ALDOC (aldolase, fructose-bisphosphate C): marker via orthology, IEA based on Aldoc (Rno)
- XBP1 (X-box binding protein 1): marker via orthology, IEA based on Xbp1 (Rno)
- PARP1 (poly(ADP-ribose) polymerase 1): marker via orthology, IEA based on Parp1 (Rno)
- CX3CR1 (C-X3-C motif chemokine receptor 1): marker via orthology, IEA based on Cx3cr1 (Rno)
- GJB6 (gap junction protein beta 6): marker via orthology, IEA based on Gjb6 (Rno)
- MT3 (metallothionein 3): marker via orthology, IEA based on Mt3 (Rno)
- EIF2A (eukaryotic translation initiation factor 2A): marker via orthology, IEA based on Eif2a (Rno)
- IGF1 (insulin like growth factor 1): marker via orthology, IEA based on Igf1 (Rno)
- NTF3 (neurotrophin 3): marker via orthology, IEA based on Ntf3 (Rno)
- GJA1 (gap junction protein alpha 1): marker via orthology, IEA based on Gja1 (Rno)
- NTRK3 (neurotrophic receptor tyrosine kinase 3): marker via orthology, IEA based on Ntrk3 (Rno)
- SLC6A4 (solute carrier family 6 member 4): marker via orthology, IEA based on Slc6a4 (Rno)
- CD44 (CD44 molecule (IN blood group)): marker via orthology, IEA based on Cd44 (Rno)
- NTRK2 (neurotrophic receptor tyrosine kinase 2): marker via orthology, IEA based on Ntrk2 (Rno)
- S100B (S100 calcium binding protein B): marker via orthology, IEA based on S100b (Rno)
- ATF4 (activating transcription factor 4): marker via orthology, IEA based on Atf4 (Rno)
- IL16 (interleukin 16): marker via orthology, IEA based on Il16 (Rno)
- BDNF (brain derived neurotrophic factor): marker via orthology, IEA based on Bdnf (Rno)
- NGF (nerve growth factor): marker via orthology, IEA based on Ngf (Rno)

Disease: borna disease
A viral infectious disease that results in infection, which affects dopaminergic neurotransmission located in central nervous system, has material basis in Borna disease virus (Orthobornavirus bornaense), which is transmitted by contact with infected oronasal secretions. The infection has symptom mood disturbances, has symptom behaviour disturbances, has symptom cognitive disturbances, has symptom neurologic disturbances, and has symptom movement impairment.
Identifier: DOID:5154
Synonyms: enzootic encephalomyelitis
Parent terms: is a Central Nervous System Infections; is a Animal Diseases; is a Mononegavirales Infections
